# FUOV1

Organism: Homo sapiens
Source: Harmonizome dataset CCLE Cell Line Gene Mutation Profiles
Set type: cell line
Association: gene-cell line associations by mutation of gene in cell line
Measurement: gene mutation by hybrid capture sequencing

Genes (97):
- ADAM28 (ADAM metallopeptidase domain 28)
- ADGRG4 (adhesion G protein-coupled receptor G4)
- AKAP12 (A-kinase anchoring protein 12)
- ALPK1 (alpha kinase 1)
- ALPK2 (alpha kinase 2)
- ASPH (aspartate beta-hydroxylase)
- AURKC (aurora kinase C)
- BAX (BCL2 associated X, apoptosis regulator)
- BIRC6 (baculoviral IAP repeat containing 6)
- BRSK2 (BR serine/threonine kinase 2)
- BTRC (beta-transducin repeat containing E3 ubiquitin protein ligase)
- CACNB2 (calcium voltage-gated channel auxiliary subunit beta 2)
- CARD10 (caspase recruitment domain family member 10)
- CARD14 (caspase recruitment domain family member 14)
- CDK11B (cyclin dependent kinase 11B)
- CDKL5 (cyclin dependent kinase like 5)
- CLTCL1 (clathrin heavy chain like 1)
- CREB3L2 (cAMP responsive element binding protein 3 like 2)
- CSF1R (colony stimulating factor 1 receptor)
- DGKB (diacylglycerol kinase beta)
- DOCK3 (dedicator of cytokinesis 3)
- DYRK1A (dual specificity tyrosine phosphorylation regulated kinase 1A)
- EPHA4 (EPH receptor A4)
- EPHA6 (EPH receptor A6)
- ERC1 (ELKS/RAB6-interacting/CAST family member 1)
- FGFR3 (fibroblast growth factor receptor 3)
- FLI1 (Fli-1 proto-oncogene, ETS transcription factor)
- FLNA (filamin A)
- FLNB (filamin B)
- FN1 (fibronectin 1)
- FNBP1 (formin binding protein 1)
- FRS2 (fibroblast growth factor receptor substrate 2)
- GRIA3 (glutamate ionotropic receptor AMPA type subunit 3)
- GRIK1 (glutamate ionotropic receptor kainate type subunit 1)
- GUCY2C (guanylate cyclase 2C)
- HEPH (hephaestin)
- HIF1A (hypoxia inducible factor 1 subunit alpha)
- HNF1A (HNF1 homeobox A)
- ILK (integrin linked kinase)
- ITPR2 (inositol 1,4,5-trisphosphate receptor type 2)
- JAG2 (jagged canonical Notch ligand 2)
- KLK7 (kallikrein related peptidase 7)
- LRP1B (LDL receptor related protein 1B)
- LRP6 (LDL receptor related protein 6)
- MAML3 (mastermind like transcriptional coactivator 3)
- MAP3K1 (mitogen-activated protein kinase kinase kinase 1)
- MAP3K14 (mitogen-activated protein kinase kinase kinase 14)
- MAP3K5 (mitogen-activated protein kinase kinase kinase 5)
- MECOM (MDS1 and EVI1 complex locus)
- MYLK (myosin light chain kinase)
- MYLK3 (myosin light chain kinase 3)
- NCAM1 (neural cell adhesion molecule 1)
- NCOA3 (nuclear receptor coactivator 3)
- NEK3 (NIMA related kinase 3)
- NF1 (neurofibromin 1)
- NFIA (nuclear factor I A)
- NPR1 (natriuretic peptide receptor 1)
- NPRL2 (NPR2 like, GATOR1 complex subunit)
- NR1H2 (nuclear receptor subfamily 1 group H member 2)
- NTSR1 (neurotensin receptor 1)
- NUMA1 (nuclear mitotic apparatus protein 1)
- PAK4 (p21 (RAC1) activated kinase 4)
- PAK6 (p21 (RAC1) activated kinase 6)
- PAX3 (paired box 3)
- PDE4DIP (phosphodiesterase 4D interacting protein)
- PDGFRA (platelet derived growth factor receptor alpha)
- PGGT1B (protein geranylgeranyltransferase type I subunit beta)
- PGR (progesterone receptor)
- PIK3C2A (phosphatidylinositol-4-phosphate 3-kinase catalytic subunit type 2 alpha)
- PIP4K2A (phosphatidylinositol-5-phosphate 4-kinase type 2 alpha)
- PLCG2 (phospholipase C gamma 2)
- PRKDC (protein kinase, DNA-activated, catalytic subunit)
- PRKG2 (protein kinase cGMP-dependent 2)
- RASGRF1 (Ras protein specific guanine nucleotide releasing factor 1)
- RBPJ (recombination signal binding protein for immunoglobulin kappa J region)
- RECQL4 (RecQ like helicase 4)
- RGL2 (ral guanine nucleotide dissociation stimulator like 2)
- ROBO1 (roundabout guidance receptor 1)
- ROCK2 (Rho associated coiled-coil containing protein kinase 2)
- SEPTIN6 (septin 6)
- SEPTIN9 (septin 9)
- SLC45A3 (solute carrier family 45 member 3)
- STK25 (serine/threonine kinase 25)
- STK31 (serine/threonine kinase 31)
- TAB2 (TGF-beta activated kinase 1 (MAP3K7) binding protein 2)
- TEC (tec protein tyrosine kinase)
- TMEM123 (transmembrane protein 123)
- TOP2B (DNA topoisomerase II beta)
- TP53 (tumor protein p53)
- TRIM33 (tripartite motif containing 33)
- TRPM7 (transient receptor potential cation channel subfamily M member 7)
- TRPS1 (transcriptional repressor GATA binding 1)
- TTN (titin)
- ULK4 (unc-51 like kinase 4)
- VEGFC (vascular endothelial growth factor C)
- VRK3 (VRK serine/threonine kinase 3)
- WRN (WRN RecQ like helicase)
